# cadherin binding involved in cell-cell adhesion

Organism: Homo sapiens
Source: Harmonizome dataset GO Molecular Function Annotations 2023
Set type: molecular function
Association: gene-molecular function associations from curated gene annotations
Measurement: association by literature curation

Genes (18):
ANXA2 STXBP6 PKP3 KRT18 BAIAP2L1 BAIAP2 PAK4 S100A11 RAB10 CNN3 PPP1CA EPCAM PDLIM1 CDC42EP1 PDLIM5 ANXA1 TMOD3 TRIM29

Link: http://amigo.geneontology.org/amigo/term/GO:0098641
